PROKR1 IDG GPCR ARCHS4 coexpression
Homo sapiens, Enrichr library ARCHS4 IDG Coexp

Set type: genes whose expression correlates most with the named gene across public RNA-seq samples
Resource: http://amp.pharm.mssm.edu/archs4

Genes (299):
AASDH, ABHD12B, AC010132.11, AC022182.2, AC244489.1, ADD2, ADGRL2, ADRA2A, AFF2, AL135791.1, ALDH1L2, ANKRD18CP, ANTXR2, APBB2, APTX, ARL6, ATP11C, ATP9A, B3GALT2, BCAT1, BCCIP, BPTF, BZW1, C11orf58, C13orf42,
CBFA2T2, CBX1, CCDC126, CCDC88A, CCNG1, CCNH, CCP110, CD24, CDH8, CEBPG, CEP170, CFDP1, CHKA, CLCA3P, CNMD, COX18, CPLANE1, CPSF1P1, CRIPTO, CRIPTO3, CRMP1, CSNK1G3, CTBP2, CTD-2192J16.20, CTSLP2,
CTTNBP2NL, CZIB, DCLK1, DDX10, DDX10P2, DENND10P1, DENND5B, DHDDS, DIRAS3, DNMT3B, DPPA4, DPYSL2, DZIP1, EEF1E1, EIF1B, EIF3CL, EIF4E, ELOVL6, ENOX1, ENPP7P10, ENY2, EPC1, EPHX3, ERLEC1P1, EXOC7,
FAAH, FAM117B, FAM197Y3, FAM197Y7, FAM220CP, FBXL2, FBXO45, FDFT1, FER, FERMT2, FEZ1, FGD1, FGD5, FGF12, FJX1, FLRT2, FNBP1L, FOXI3, FSTL5, FTH1P25, FTSJ3, FZD7, G3BP1, GABPB2, GGNBP2,
GLB1L3, GLUD1P2, GNG2, GNRHR, GPR176, GPR50, GPR83, GTF2F2P1, GTF2H2B, HAPLN1, HAS2, HAUS1, HAUS6, HBS1L, HDAC2, HEATR6, HELLS, HHLA1, HIGD1AP16, HMGCR, HMGN1P3, HNRNPA2B1, HPCAL4, HUNK, IARS1,
IDH1, IFIT5, IGF2BP3, JOSD1, KANSL2, KIAA0408, KIF18A, KLHL23, KYAT3, L1TD1, LAPTM4B, LAS1L, LDB2, LDHB, LHX8, LIN28A, LINC00431, LNX1, LRRC53, LRRN1, LRRTM2, MANSC1, MAPK6, MARK1, MB21D2,
MC4R, MEAK7, MEST, MON1B, MORF4L1, MPHOSPH6, MPZL1, MRAP2, MSANTD3-TMEFF1, MSH2, MTND5P1, MXI1, NAE1, NANOG, NASP, NBPF17P, NBPF8, NDC1, NDST2, NKX1-2, NLGN4X, NLN, NPAP1P3, NPM1, NR6A1,
NREP, NUDT10, NUDT11, NUTM2F, ORC3, PABPC4L, PAICS, PCID2, PEG10, PHAX, PHC1, PID1, PLXNA2, PNPT1, PODXL, POLDIP3, POLR2B, POLR3B, POLR3G, POU3F2, PPM1AP1, PRKRA, PRPF39, PRPF40A, PRPSAP1,
PSIP1, PTMAP1, PTN, PTPRD, PTPRG, PTPRR, PXDNL, QSOX2, RAB3GAP2, RALYL, RBM4B, RCHY1, REEP1, RHOBTB3, RIMBP2, ROR1, RP1-102G20.4, RP1-303A1.1, RP11-1012A1.4, RP11-101O6.2, RP11-11M20.2, RP11-126D17.1, RP11-126O22.1, RP11-240B13.2, RP11-346M5.1,
RP11-359H18.2, RP11-420A21.1, RP11-474G23.1, RP11-574K11.31, RP11-697E2.7, RP11-74E24.2, RP3-340B19.5, RPS26P52, RPS4XP10, RPS6P12, RSF1, RTN3, SALL2, SALL4, SC5D, SEMA6A, SEPHS1, SINHCAF, SLC16A1, SLC19A2, SLC25A27, SLC44A5, SLC7A3, SLF2, SMAD1,
SMIM2, SNRPN, SNX7, SPATA2, SSB, SSX5, STOX2, STYK1, SUMO1, TAS2R50, TCEAL8, TERF1, TMEFF1, TMEM132B, TMEM187, TMEM97, TNIK, TNKS, TRIM24, TRIM71, TSR2, TUB, TUBA1A, TUBB, U2SURP,
UBA3, UGP2, UGT3A2, UNC5D, USP26, USP31, USP44, UTP20, VANGL2, VASH2, VPS33A, VRTN, ZBED8, ZFAND4, ZFP37, ZFP42, ZIC3, ZNF133, ZNF135, ZNF138, ZNF300P1, ZNF770, ZNF804A, ZSWIM6
